Organism: Homo sapiens
Source: miEAA, MNDR precursor

microRNAs (8):
hsa-let-7a-1, hsa-mir-141, hsa-mir-143, hsa-mir-145, hsa-mir-150, hsa-mir-15a, hsa-mir-16-1, hsa-mir-21

microRNA set: Pituitary adenoma acth-secreting
